NCI-H1869
Homo sapiens, Enrichr library DepMap WG CRISPR Screens Sanger CellLines 2019

Set type: genes whose CRISPR knockout reduces the fitness of a cancer cell line
Resource: https://depmap.org/

Genes (447):
GPX4, CERT1, COG7, TAF1D, ANGPTL5, TM9SF2, TRAPPC4, ZMAT2, ETFRF1, ZNF574, PI4KB, H2BC5, ATL2, RBM26, TYMS, KRTAP4-6, PTK2, CRIPTO, SLC25A26, CENPT, ITPK1, SREBF1, PAX8, SDHB, SOX17,
NELFE, INTS14, DROSHA, YAP1, BIRC2, INTS5, PLG, NFYB, TBCC, CXXC1, DNAJC9, ZCRB1, DERL2, USE1, MRPS5, SLC25A41, DDX51, TAF13, MFN1, TMEM258, NOC4L, COG6, CORO6, C6orf89, RSPH9,
CWC25, H2AC20, EMC1, USP1, LGALS9, MMGT1, SEC63, ATP5F1B, ARMC5, RPRD2, FASN, SRP72, PSMD8, RGP1, NOP53, LENG8, EIF4G1, OIP5, FERMT2, RABL3, NDUFA13, CRLS1, RBM5, ZC3H13, NCF1,
MYLIP, ACIN1, IPPK, TRAPPC13, RAB1B, ZNF91, HNRNPM, SRP14, TMED2, OXA1L, VPS37A, PRP4K, TMED7, EMC2, YPEL5, PRB1, CHCHD3, NDUFAF1, BZW1, PRB4, HNRNPD, DDX19A, HOXD13, GIGYF2, RAP1B,
MBTPS1, CDAN1, POT1, SCYL1, DHX33, BAP1, PELO, STT3A, NDUFB10, MCL1, NAA25, NOLC1, DMRTC1, LGALS9C, YY1, USP36, LRRC37A3, C19orf48P, VPS13D, TAF8, HSPD1, F8A3, ASCC3, UBE2G2, RCE1,
ZRSR2, OTUD1, SUMO1, CCNL1, GLRX5, CD3D, ARL1, SYVN1, KIF14, CNOT1, NISCH, YIPF3, CPSF4, EIF3H, TRIP13, GYPB, HGS, GTF3C3, SPTLC2, LSM14A, SNIP1, PPP1CA, PDCD2, FITM2, JTB,
INTS15, RGS2, EMC7, SNAP23, SGMS2, PTBP1, ZNF141, CHD4, KIFBP, ACAD8, ARFRP1, TCERG1, PRPF39, MS4A7, TRAF2, SCAF1, ISY1-RAB43, GNA13, GOLGA6B, BORA, TBC1D20, HNRNPA1L2, AVEN, FAF2, HSP90B1,
CCDC174, ARMH3, MTFMT, MYO1H, RAB14, MUS81, MAEA, RAB1A, KRTAP5-3, PDAP1, NUPR2, RELA, CCDC144A, NBAS, CRIPT, CTNNB1, INTS12, TBC1D10C, UROD, PRAMEF13, SCNM1, CT83, EMC4, KRTAP19-6, COG8,
RFC1, COG3, C19orf25, H3C15, MED12, KANSL1, CEP192, TELO2, ZNF486, DCAF15, BRD7, UBIAD1, TRIM37, NOP9, OSTC, CYB561D2, PPIE, BARD1, OGDH, EGFR, PTMS, TRIM61, MBTPS2, ACAP2, DCP2,
FBXO17, FAM50A, TOR1AIP2, TVP23C-CDRT4, USP8, LSM12, TVP23C, TCEAL3, CEP290, ZC3H3, IGLON5, EYA3, SMG7, TTF1, MRE11, CLASRP, OSBP, GTF3C4, VPS29, NFYA, ARID2, BRCA1, MIXL1, ZMAT5, PQBP1,
UNC50, MED24, XAGE3, RBM10, KYNU, NDUFAF4, MARCHF5, NUP58, ORC5, UGP2, FAM25A, MAGED4, SUGT1, PPP1R15B, GET4, MRPS34, ELK1, INTS10, RIC1, ALDOC, ARPC2, ATP5MF, ATG3, PDE4DIP, NDUFB1,
FAM168A, RUMY4, BCAP31, RER1, CKS2, NUMA1, MED13L, ALG10B, MIMS1, KRTAP5-8, ATP5PF, CNOT11, TAF2, NT5C3A, RBM48, MECOM, BTBD6, ZNF705G, NOTCH2NLA, IMMT, CIT, PPP2R3B, SUPT4H1, XPR1, PDE6H,
DRD5, TRNAU1AP, ZFC3H1, RSPH10B2, TMED7-TICAM2, YWHAZ, SALL1, ABHD17B, DDX3X, PLA2G4B, CMC1, TIMM23, PPIL1, GZMA, ZNF431, PTAR1, KRTAP4-8, UBE2S, COXFA4, MIS18BP1, MT1B, DIS3, TVP23B, ACTR3C, SDHD,
FAR2, BCL2L12, SNRPC, CXCL2, WAPL, KRTAP10-4, NELFA, STAG2, HUWE1, MED8, ZC3H18, MESD, FAM86C1P, KRT31, ADAR, PFDN1, FECH, BTAF1, EXOC7, HAP1, TAF4, AK2, ZNF559, EMC3, TMEM167A,
NOP2, APC, ELMO2, TAMM41, COQ4, RPS19BP1, TAF5, PTPMT1, YIPF5, DDN, ASPM, SNAPIN, EIF4G2, COMP, DOHH, DIDO1, TAS2R10, CCAR1, RAB3GAP2, ACACA, MRPL35, FMC1-LUC7L2, EIF1AY, BUD13, PDSS1,
LUC7L2, BRD2, EMC6, GOLT1B, AGAP6, BDP1, MRPL45, H2AC18, TRAPPC2L, UXS1, SEL1L, MED26, GCSH, RBM33, KRTAP9-6, MAD2L1BP, IER3IP1, NDUFS8, FAM204A, UBE2N, CCDC144NL, MPHOSPH8, NACA, SFSWAP, ZNF69,
ZNF658, HPCAL1, CSTF1, CTAGE9, COX6A1, SLC25A38, RAB18, SNRNP48, PNISR, CTPS1, SCAP, NDE1, H2AC19, INS, NRAS, WDR73, CELSR2, FNTB, SUCLA2, PFDN5, ATP5PO, UBA6, BRPF1, ARL11, KCNJ9,
COG1, SVBP, UQCRH, H2AB1, ERCC6-PGBD3, GLE1, PEX3, SOX30, ACHE, PRDX2, UTP23, DDA1, SURF6, ARFGEF1, HBS1L, MED19, TUBG2, MARS2, CD8B, HSP90AA1, DPY30, NIPBL
